Set: ADIRF-AS1
Species: Homo sapiens
Database: Enrichr library lncHUB lncRNA Co-Expression
Set type: genes whose expression correlates most with the named gene across public RNA-seq samples
Resource: https://amp.pharm.mssm.edu/lnchub/

Genes (100):
ACER2, ACOX1, ACOXL, ACSM6, ADIRF, ANKRD65, ARHGAP23, ASCC2, ATP1A4, BCAT2, BICDL2, BLCAP, BTBD16, CBY2, CLMB, CNGA1, CROT, CYP4B1, CYP4F12, CYP4F22, DENND2D, DHRS2, EPN3, EVPL, EVX1,
FLOT2, FOXQ1, GCNT4, GDPD3, GGT6, GRHL3, GSTM2, GSTM4, HS3ST6, ID1, IFT20, JRK, KIFC2, KRT7, KRTAP5-9, MKRN2OS, MMRN2, NADSYN1, NECTIN4, NTAN1, ODF4, OR13A1, OR5M11, PADI3, PAQR7,
PERM1, PHLDB3, PLA2G2F, PLCD1, PLEKHN1, PM20D1, PPARG, PPP1R37, PSCA, PTK6, RALBP1, RNF223, S100P, SCNN1B, SEMA3F, SH3GLB2, SHISA5, SLC29A3, SNCG, SNX31, SPINK1, SPTSSB, SRC, SSH3, SYT8,
SYTL1, TAC3, TBC1D3, TBC1D3C, TBC1D3D, TBC1D3F, TBC1D3G, TBC1D3H, TBC1D3I, TBC1D3K, TBC1D3L, TBX2, TBX6, TINAGL1, TMEM184A, TMEM97, TRAK1, UPK1A, UPK1B, UPK2, UPK3A, VGLL1, VSIG2, ZNF823, ZNF888
